DLX4 (distal-less homeobox 4)
Homo sapiens, ChEA3 tissue library, retina

Content: genes co-expressed with the factor in samples of this tissue

Co-expressed genes (300):
AC023283.1, VWDE, SLC50A1, RPA4, RHEBL1, ADGRE5, SLC25A20, WNT7B, IL4R, COX7BP2, TMEM63A, IGKV1D-17, MYO19, SEBOX, JUP, NOTUM, IRF1, OASL, STK10, RPS6KA1, CITED4, VSTM1, IL27RA, RP11-754I20.1, BAIAP2L1,
BIK, CARD10, GNB1L, HOXC9, ATP1B3, FERMT1, TNFRSF10A, ALS2CL, HSD17B10, PEDS1-UBE2V1, TRIM7, CD83, SBNO2, PKN3, TYK2, SECTM1, CYBA, MICAL2, PLP2, GMDS, HSD17B1P1, CDSN, OR7E128P, TGM4, CD70,
ARHGEF5, FRMD8, DIAPH1, NFKB2, EBP, HSPB9, SCGB2B3P, LLNLR-271C9.1, ABCC3, ELK1, COLGALT1, CTC-327F10.1, CPNE2, SLC4A11, ARHGEF35, CRIP1, SLC35A2, SERHL2, P2RX5, SLC25A37, S100A6, SLC39A1, CEACAMP2, F2, APEH,
FLII, CLPTM1L, ANXA2R, ATP2C2, EBI3, B4GALT5, LAMB3, CH17-296N19.1, CARMIL1, GRB7, PRTN3, STX11, RP11-241M13.2, ACTL11P, ERRFI1, KLRC3, MYO1C, GOLPH3, LBX2, HSD17B1, VDR, CRLF1, BICC1, SLC2A7, GMPPA,
C20orf144, CLTCL1, ITPR3, KIAA0930, RGS19, NPNT, MAP4K2, PRKD2, TNFSF9, SPATA32, KB-1907C4.2, SFTPA2, C19orf33, PDCD6, PGBP, ARRDC2, SFTPA1, LY6E, MAST3, ZC3H12A, IL23A, BOLL, NNMT, TMEM267, MFSD12,
RNF213, SYT12, ANXA4, CT62, TTPAL, OTULINL, ZNF600, CDC42BPG, RP11-557F20.2, TNFRSF11A, RHOF, ESYT2, MTG2, GAPDHP39, EIF5P2, ZNF552, HOXD11, C1QL4, PTBP3, MPZL1, PDGFB, RBMY1D, XXBAC-BPG111L9.8, BIRC3, GPRC5D,
PCYT1A, SLC16A5, SPR, SHC1, LSM6P2, DMKN, ARID3C, HMG20B, RPL18AP2, TEAD4, IER3, RPS2P25, RP11-565H13.3, STK4, HTATIP2, PLA2G4A, RP11-343C2.10, SNX18P12, BLTP2, AKR1B1, TICAM1, ACP4, UBE2V1P1, ARMC7, KCNN4,
TMEM102, A4GALT, RP5-930J4.5, CCNE1, PACSIN3, AL022578.1, SNX9, ZFP64, VSIG10, MTRR, AC255361.1, AGFG2, TCF19, IQSEC2, C10orf55, MICB, TRIP10, NPLOC4, ANO9, RPL8, NFE2, BCORL1, CIMAP1B, DDX27, PIM3,
CD55, EPOP, IL10RB, RP11-642D6.1, VARS1, AC009950.1, PFN1, CXCL2, ADGRG6, TWF2, HOXD9, OAS3, RPS26P43, TEKTIP1, KIRREL1, RP11-64D22.5, RASSF3, TBXA2R, OSMR, HOXC10, SH3KBP1, CD72, GCHFR, RBMY2QP, SQOR,
FP325331.1, LONRF3, CBS, LRRFIP1, IL17RA, CH507-9B2.5, ZBTB7B, TRABD, GALNS, PLEK2, ADM2, NSUN2, KRT18, SLC39A14, RP11-462D18.2, ID1, RP4-700A9.1, MVB12A, VPS26C, PCBP2P1, SP6, EGFR, RP11-220I1.4, EPHB4, RP11-368J21.3,
SOX13, SLC8B1, MRPS15, AC025263.3, SMURF1, RPL7L1P3, KIAA1671, SPDYE2, LLPAC-136A2.1, RP11-248E9.7, IMPA2, ZNF716, RP11-11M20.2, SLC25A43, TARS1, PLEKHF1, DNAJC21, ALOXE3, PRKAG2, RP11-395G17.1, NPR1, APBA3, PCTP, RAB29, MAP3K3,
S100A11, TYMP, PNPLA6, RP11-403I13.9, AC008132.14, WRAP53, TBX19, SLC9A5, CELSR1, RP11-725G5.3, RP11-322E11.6, GNL3L, MAVS, RPS26P30, ATAD3A, TM4SF1, IGKV2OR2-1, NME2, RP11-759F5.1, ASIP, MTMR12, RP11-23J18.1, NFKBIA, RIN3, RP11-203M5.6
